# GPR173

Organism: Homo sapiens
Source: miEAA, miRTarBase mature

microRNAs (47):
hsa-miR-574-5p, hsa-miR-223-5p, hsa-miR-491-5p, hsa-miR-6825-5p, hsa-miR-6797-5p, hsa-miR-873-3p, hsa-miR-586, hsa-miR-5739, hsa-miR-3150a-3p, hsa-miR-4728-5p, hsa-miR-8485, hsa-miR-4434, hsa-miR-541-3p, hsa-miR-1253, hsa-miR-6130, hsa-miR-6769a-5p, hsa-miR-149-3p, hsa-miR-939-5p, hsa-miR-4311, hsa-miR-6767-3p, hsa-miR-5197-3p, hsa-miR-4463, hsa-miR-6761-5p, hsa-miR-3202, hsa-miR-6883-5p,
hsa-miR-675-3p, hsa-miR-6867-5p, hsa-miR-6127, hsa-miR-1249-5p, hsa-miR-92a-2-5p, hsa-miR-4251, hsa-miR-4510, hsa-miR-6785-5p, hsa-miR-6769b-5p, hsa-miR-6763-5p, hsa-miR-5703, hsa-miR-1343-5p, hsa-miR-3175, hsa-miR-6133, hsa-miR-654-5p, hsa-miR-4303, hsa-miR-4524a-3p, hsa-miR-4516, hsa-miR-6129, hsa-miR-6760-5p, hsa-miR-4329, hsa-miR-6878-5p
